Organism: Xenopus laevis
Source: Gene Ontology annotations
Aspect: molecular function
Evidence codes: IEA electronic annotation

Genes annotated directly (1):
- mocs1.L (molybdenum cofactor synthesis 1 L homeolog): enables, IEA

GO term: cyclic pyranopterin monophosphate synthase activity
Catalysis of the reaction: (8S)-3',8-cyclo-7,8-dihydroguanosine 5'-triphosphate = cyclic pyranopterin phosphate + diphosphate.
Identifier: GO:0061799
Parent terms: is a phosphorus-oxygen lyase activity
